Organism: Homo sapiens
Source: ChEA3 tissue library, heart
Content: genes co-expressed with the factor in samples of this tissue

Co-expressed genes (300):
MIIP, MTFP1, SNRPB, TRAF2, NUDT1, ZMYND19, LAGE3, UBE2SP2, PRELID1, C11orf98, RHOV, MAD2L2, RTN4R, HMBS, THOC6, KPTN, SOCS1, SNRPA, RASSF7, NFKBIE, ZNF296, POP7, RRP9, SURF2, MRPS34,
ECEL1, BOP1, ACD, SEPHS1, PPP1R14B, RPL8, C2CD4C, POU5F1, DCAF15, FCHO1, DDIT4, UBALD1, EXOSC5, TEDC2, BRSK2, MAP1S, R3HDM4, ALYREF, ZNF581, TERT, KRTCAP3, RCE1, CCDC137, ETV4, WDR18,
NHP2, RP11-240B13.2, AGTRAP, ARMC6, HTR3A, RPUSD1, EIF5A, PDZD4, HMGA1P1, CARMIL3, PKMYT1, KCNQ2, NT5C, LARGE2, EXOSC7, NPM3, IGSF8, TRABD, UTF1, CRIPTO3, GTPBP3, CARMIL2, ZNF787, FRAT2, BAK1,
TMEM160, SLC39A1, BYSL, DRD4, FAM131B, FA2H, CNIH2, DPM2, BCL2L12, KLF16, PIF1, ANKRD24, LAMTOR4, PPFIA3, RHBDD3, LSM2, GET4, DPH2, TELO2, NPAS1, MLST8, LHFPL4, BOLA2B, PALM3, TUBB8,
FXYD7, LYPLA2, PLA2G3, NOSIP, CKMT1A, NTHL1, DBNDD1, TUBB8P7, PODXL2, SAC3D1, NOC2L, RPS2, CLN8, CBLC, EPHA1, N4BP3, RPL35, ELMO3, ZDHHC22, WDR5, CPNE9, EPHX3, CLDN6, CKMT1B, RHEBL1,
GRB7, JPH4, C1orf94, TRIM28, SLC75A1, PMAIP1, EMD, SPSB2, TMEM132D, CDC20, TRMT61A, NANOGP8, STRA13, FBL, STRN4, DPF1, DPPA2, NMU, LSM4, SNAPC2, SUSD3, CNPY3, PDE6G, COMMD7, MATK,
NELFB, TMEM125, PFDN2, ITPA, DCTPP1, XKR8, TBCB, ALPG, TAFA5, SYT3, FAM220CP, EFNA3, AKR1A1, PFDN6, DHX34, GABRA5, GUCA1A, FGF4, STAC2, NLRP2, FOXH1, SPATC1L, PCSK9, GABRQ, HRH3,
KIF5A, DOHH, GLDC, TCERG1L, RPS6KA1, TPRN, KREMEN2, RNASEH2A, VRTN, TEAD4, SYT6, POU3F1, POC1A, NACC1, APRT, FGF19, KMT5C, LSR, ELP6, CAMKV, TRAPPC6A, CYP2S1, PIH1D1, SYNGR3, CRIPTO,
UBE2S, CDCA5, TENT5B, PES1, RRS1, TBL3, AEN, BBC3, BSCL2, SARS2, HSPBP1, NANOGP2, CD19, PRKCG, GDPD2, AURKB, EIF4EBP1, C19orf84, CYP26A1, SPOUT1, CD320, RPS19BP1, SF3A2, MEF2B, MIER2,
NR2F6, GARIN5A, FBXL16, AP1M2, MFSD6L, EEF1A1P17, CRYBG2, PUF60, TWNK, TTLL12, PSMB6, PPP1CA, CAPG, SAMD1, CTU2, YIF1B, CHEK2, CILP2, TNFRSF8, UNC5A, ECEL1P1, GSTP1, PHF5A, ODAD3, MRPL28,
SLC25A22, VSTM2B, PRX, FBXL6, GPC2, PAXX, SSNA1, SLC25A39, ADGRG5, ZSCAN10, CRABP1, ADD2, UBE2C, ISOC2, REEP4, SLC4A11, SPATA2L, FKBP8, OXLD1, GPX1, RANGRF, PSRC1, ZNF408, ARHGEF16, NCLN,
RELL2, PSMB4, TIMM17B, FNDC11, BACC1, CNMD, MADCAM1, RPL27, KDF1, ADAT3, VSIG10L, BABAM1, FBXO2, TIMM13, VARS1, POLDIP3, PNKP, KIF22, AC104534.3, COMMD4, SH2B2, CTD-2545M3.6, SOX2, C1orf35, ADRM1

Transcription factor: HES6 (hes family bHLH transcription factor 6)
